Set: Short lower third of face
Species: Homo sapiens
Database: Enrichr library DisGeNET
Set type: genes associated with a disease
Resource: https://www.disgenet.org

Genes (21):
- PTF1A (pancreas associated transcription factor 1a)
- COX7B (cytochrome c oxidase subunit 7B)
- SOX11 (SRY-box transcription factor 11)
- CYP26C1 (cytochrome P450 family 26 subfamily C member 1)
- ZBTB24 (zinc finger and BTB domain containing 24)
- COA6 (cytochrome c oxidase assembly factor 6)
- NFIA (nuclear factor I A)
- PLOD1 (procollagen-lysine,2-oxoglutarate 5-dioxygenase 1)
- EBF3 (EBF transcription factor 3)
- EDA (ectodysplasin A)
- FLNA (filamin A)
- FIG4 (FIG4 phosphoinositide 5-phosphatase)
- MEF2C (myocyte enhancer factor 2C)
- NSUN2 (NOP2/Sun RNA methyltransferase 2)
- XRCC4 (X-ray repair cross complementing 4)
- ITCH (itchy E3 ubiquitin protein ligase)
- MTOR (mechanistic target of rapamycin kinase)
- MBD5 (methyl-CpG binding domain protein 5)
- SHANK3 (SH3 and multiple ankyrin repeat domains 3)
- RECQL4 (RecQ like helicase 4)
- VAC14 (VAC14 component of PIKFYVE complex)
